Organism: Danio rerio
Source: Gene Ontology annotations
Aspect: molecular function
Evidence codes: IEA electronic annotation

Genes annotated directly: enables, IEA (12):
- slc4a10a (solute carrier family 4 member 10a)
- slc4a10b (solute carrier family 4 member 10b)
- slc4a11 (solute carrier family 4 member 11)
- slc4a2a (solute carrier family 4 member 2a)
- slc4a2b (solute carrier family 4 member 2b)
- slc4a3 (solute carrier family 4 member 3)
- slc4a4a (solute carrier family 4 member 4a)
- slc4a4b (solute carrier family 4 member 4b)
- slc4a5a (solute carrier family 4 member 5a)
- slc4a5b (solute carrier family 4 member 5b)
- slc4a7 (solute carrier family 4 member 7)
- slc4a8 (solute carrier family 4 member 8)

Further genes annotated to more specific terms (13):
- clcn3 (Cl-/H+ antiporter 3)
- slc25a23b (solute carrier family 25 member 23b)
- slc25a24 (solute carrier family 25 member 24)
- slc25a25a (solute carrier family 25 member 25a)
- slc25a25b (solute carrier family 25 member 25b)
- slc26a1 (solute carrier family 26 member 1)
- slc26a2 (solute carrier family 26 member 2)
- slc26a4 (solute carrier family 26 member 4)
- slc26a5 (solute carrier family 26 member 5)
- slc26a6.2 (solute carrier family 26 member 6, tandem duplicate 2)
- slc26a6l2 (solute carrier family 26 member 6, like 2)
- slc37a2 (solute carrier family 37 member 2)
- slc37a4b (solute carrier family 37 member 4b)

GO term: solute:inorganic anion antiporter activity
Enables the transfer of a solute or solutes from one side of a membrane to the other according to the reaction: inorganic anion(out) + solute(in) = inorganic anion (in) + solute(out).
Identifier: GO:0005452
Synonyms: inorganic anion exchanger activity
Parent terms: is a antiporter activity
Child terms with annotated genes: organophosphate:phosphate antiporter activity (6); chloride:proton antiporter activity (1); chloride:bicarbonate antiporter activity (9); sulfate:chloride antiporter activity (1); oxalate:chloride antiporter activity (1)
